Organism: Homo sapiens
Source: DSigDB
Evidence: text mining of abstracts

Genes named with it (17):
- ALDH1B1 (aldehyde dehydrogenase 1 family member B1): PMID 22285649, 22518324, 23546291, 23546291, 22465477, 23468836
- LYZ (lysozyme): PMID 19760120, 22732101, 20166141, 21322582, 23359414, 23057506
- PRSS3 (serine protease 3): PMID 24753759, 20358641, 24530561, 20375107, 23936590, 20096935
- INS (insulin): PMID 24734516, 21157182, 24768820, 24262950, 21346176, 21346176
- CYREN (cell cycle regulator of NHEJ): PMID 22035507, 24171381, 22841921, 22882856, 23012484, 24819929
- VEGFA (vascular endothelial growth factor A): PMID 20232232, 24920909, 20004260, 24468583, 19959649, 19800684
- FGF13 (fibroblast growth factor 13): PMID 24240014, 24576682, 23565907, 23565907, 24468583
- ALB (albumin): PMID 22540947, 21035550, 21548062, 20541801, 23862755, 22206944
- MPO (myeloperoxidase): PMID 21726466, 23466477, 23586313, 23728196, 23761269
- TRAPPC9 (trafficking protein particle complex subunit 9): PMID 24507249, 22465446, 24334987, 23108911, 24056976, 22951531
- NHS (NHS actin remodeling regulator): PMID 21482309, 24720739, 24576682, 23668797, 24657702, 24842628
- RHO (rhodopsin): PMID 24379013, 23677435, 19959649, 23489423, 23614737
- PVALB (parvalbumin): PMID 24056976, 22922532, 21269820, 22260071, 20502824
- AWAT2 (acyl-CoA wax alcohol acyltransferase 2): PMID 19902335, 20619367, 22520419, 19815100, 20713081, 24816365
- SLC7A1 (solute carrier family 7 member 1): PMID 21232642, 21703990, 21586817, 22724538, 23827593, 20502824
- CYLD (CYLD lysine 63 deubiquitinase): PMID 21166476, 22753190, 20299201, 24091767, 21081259
- FN1 (fibronectin 1): PMID 19778179, 20049746, 23839510, 23515334, 23337203, 21153583

Compound: Temposil
